Dendritic cells, Pancreas
Homo sapiens, singleCellBase

Papers: Single-cell transcriptome analysis of tumor and stromal compartments of pancreatic ductal adenocarcinoma primary tumors and metastatic lesions
Tissue: Pancreas

Markers, PMID 32988401 (2):
CD1, FCER1A
